# Delayed Sexual Maturation MP:0001938

Organism: Mus musculus
Source: Enrichr library MGI Mammalian Phenotype Level 4 2024
Set type: genes associated with a phenotype
Resource: http://www.informatics.jax.org/

Genes (25):
Alk, Brdt, Cdkn1c, Cftr, Chd7, Col1a1, Cpap, Fshr, Gata4, Ghr, Kiss1r, Lhx3, Mthfr, Ncoa3, Nsmf, Nupr1, Olfm1, Polr3h, Prl3d1, Rln1, Rpl29, Smpd3, Tac2, Vgf, Wdr11
